# transcription regulatory region DNA binding (GO:0044212)

Organism: Caenorhabditis elegans
Source: WormEnrichr library GO Molecular Function GeneRIF
Set type: genes linked to the term through PubMed papers that mention both

Genes (26):
fkh-9, mab-3, cep-1, tni-3, wdr-46, hsp-90, somi-1, hlh-1, uaf-1, tra-1, apl-1, sfa-1, xol-1, hbl-1, cam-1, elt-2, ahr-1, vit-2, hsp-12.2, daf-16, dao-5, skn-1, rpl-8, pop-1, aha-1,
nlg-1
